Organism: Rattus norvegicus
Source: Rat Genome Database disease ontology annotations
Evidence codes: ISO sequence orthology

Genes annotated directly (1):
- Mfsd2a (MFSD2 lysolipid transporter A, lysophospholipid): ISO from OMIM; ISO from ClinVar PMID:25741868

Disease: primary autosomal recessive microcephaly 15
A primary autosomal recessive microcephaly characterized by impaired intellectual development with poor speech, progressive microcephaly, and appendicular spasticity that has material basis in homozygous or compound heterozygous mutation in the MFSD2A gene on chromosome 1p34.
Identifier: DOID:0070277
Synonyms: MCPH15; MFSD2A-RELATED CONDITION; NEDMISBA; neurodevelopmental disorder with progressive microcephaly, spasticity, and brain imaging abnormalities
Parent terms: is a autosomal recessive primary microcephaly
